DNA topoisomerase activity (GO:0003916)
Mus musculus, miEAA, GO Annotations indirect mature

microRNAs (2):
- mmu-miR-743a-3p
- mmu-miR-743b-3p
